CNST (Homo sapiens): relations recorded in MSigDB transcription factor motif sets

CNST has its expression controlled by ELK1; GTF2A1; GTF2A2; MAZ; MEF2A; MYC; MYCN; SP1; SPI1.